# CK-2130

Organism: Homo sapiens
Source: Probes & Drugs

Targets (6):
- PDE3A (phosphodiesterase 3A): biochemical pActivity 4.43
- PDE3B (phosphodiesterase 3B): biochemical pActivity 4.43
- PDE4A (phosphodiesterase 4A): biochemical pActivity 4.43
- PDE4B (phosphodiesterase 4B): biochemical pActivity 4.43
- PDE4C (phosphodiesterase 4C): biochemical pActivity 4.43
- PDE4D (phosphodiesterase 4D): biochemical pActivity 4.43
